# intrinsic apoptotic signaling pathway (GO:0097193)

Organism: Rattus norvegicus
Source: miEAA, GO Annotations indirect mature

microRNAs (9):
rno-miR-133a-3p, rno-miR-138-5p, rno-miR-140-5p, rno-miR-145-5p, rno-miR-200a-3p, rno-miR-29a-3p, rno-miR-34a-5p, rno-miR-93-5p, rno-miR-9a-5p
